# Bardet-Biedl syndrome 19

Organism: Homo sapiens
Source: Alliance of Genome Resources disease annotations
Evidence codes: IAGP association of genotype and phenotype

A Bardet-Biedl syndrome that has material basis in homozygous mutation in the IFT27 gene on chromosome 22q12.

Associated genes (1):
- IFT27 (intraflagellar transport 27): implicated, IAGP

Identifier: DOID:0110141
Synonyms: BBS19; IFT27-RELATED CONDITION; IFT27-RELATED DISORDERS
Parent terms: is a Bardet-Biedl syndrome
